Phenotype: corpuscles of Stannius
Species: Danio rerio
Database: ZFIN single-gene phenotypes, by affected structure or process
Description: Islands of eosinic cells found on the lateroventral surface of the kidney. Function is thought to be that of the parathyroid gland in other vertebrates, which are lacking in fishes. These cells secrete hypocalcin (teleocalcin) to regulate calcium metabolism.
Identifier: ZFA:0001200
Parent terms: is a portion of tissue
Aspect: zebrafish anatomy

Genes whose perturbation gives this phenotype (12):
- tbx2a (T-box transcription factor 2a): (absent) TU + MO4-tbx2a ZDB-PUB-161115-5; (cell increased amount) TU + MO4-tbx2a ZDB-PUB-161115-5; (increased distribution) TU + MO4-tbx2a ZDB-PUB-161115-5
- sox10 (SRY-box transcription factor 10): (increased amount) sox10<ci3020/ci3020> ZDB-PUB-250111-4; (increased size) sox10<ci3020/ci3020> ZDB-PUB-250111-4
- cdx4 (caudal type homeobox 4): (decreased size) cdx4<tv205c/tv205c> (TU) ZDB-PUB-071029-9; (mislocalised posteriorly) cdx4<tv205c/tv205c> (TU) ZDB-PUB-071029-9
- sim1a (SIM bHLH transcription factor 1a): (absent) TU + MO1-sim1a ZDB-PUB-141230-12; (absent) TU + MO2-sim1a ZDB-PUB-141230-12
- irx3b (iroquois homeobox 3b): (embryonic organ development decreased process quality) nz1Tg + MO1-irx3b ZDB-PUB-181106-27; (embryonic organ development decreased process quality) s940Tg + CRISPR1-irx3b + CRISPR2-irx3b ZDB-PUB-181106-27; (increased size) TU + MO1-irx3b ZDB-PUB-181106-27; 5 more
- trpv6 (transient receptor potential cation channel, subfamily V, member 6): (cellular quality) trpv6<t25927/t25927> ZDB-PUB-110628-15
- trpm7 (transient receptor potential cation channel, subfamily M, member 7): (physical object quality) trpm7<b508/b508> ZDB-PUB-101011-25
- emx1 (empty spiracles homeobox 1): (cell increased amount) WT + MO3-emx1 + MO4-emx1 ZDB-PUB-181224-8
- tbx2b (T-box transcription factor 2b): (increased distribution) tbx2b<c144/c144> ZDB-PUB-161115-5; (cell increased amount) tbx2b<c144/c144> ZDB-PUB-161115-5; (increased distribution) TU + MO4-tbx2b ZDB-PUB-161115-5; 1 more
- prl (prolactin): (decreased amount) prl<ihb182/ihb182> ZDB-PUB-160105-3; (decreased amount) prl<ihb183/ihb183> ZDB-PUB-160105-3
- cpe (carboxypeptidase E): (decreased amount) TL + MO1-cpe ZDB-PUB-211022-40
- efhc2 (EF-hand domain containing 2): (mislocalised) WT + MO1-efhc2 ZDB-PUB-181024-6; (decreased amount) WT + MO2-efhc2 ZDB-PUB-181024-6; (decreased distribution) WT + MO2-efhc2 ZDB-PUB-181024-6; 4 more
